Drug Resistant Epilepsy
Homo sapiens, Harmonizome dataset DisGeNET Gene-Disease Associations

Link: https://www.disgenet.org/browser/0/1/0/C1096063
Set type: disease
Association: gene-disease associations curated from genetic association studies
Measurement: genetic association by data aggregation from genome-wide association and other genetic association studies

Genes (171):
ABCB1 ABCB6 ABCC1 ABCC2 ABCG2 ADIPOQ ADK AGER AKT1 ALB ALDH7A1 APOE ARX BCL2 BDNF BRAF BRAT1 CACNA1C CACNA1H CASP1 CASP3 CBR1 CCL2 CCR2 CDK5
CDKL5 CHI3L1 CLOCK CNN3 COMT CRK CXCL13 CXCR5 CYP2C18 CYP2C19 CYP2C9 CYP2D6 CYP3A4 CYP3A5 DNM1L DSCAM EFHC1 EIF4E EPO EPRS1 FAM20C FARS2 FBXO28 FOXD3 FOXG1
FPR2 FZR1 GABRA1 GAD2 GFAP GJA1 GLI3 GLO1 GORASP1 GRIA2 GRIA3 GRIK2 GRIN1 GRIN2A GRIN2D GRM1 GRM2 GRM3 GSR HIF1A HMGB1 HNRNPU HPSE HSD17B10 HSD17B6
HSPBAP1 IL17A IL1A IL1B IL6 INSR KCNA1 KCNA4 KCND3 KCNT1 KEAP1 KIF1A L2HGDH LAMA2 LEP LGR6 LOC101060233 LRP2 MAP2 MCF2L MDH2 MED23 MTOR MVP NARS2
NEXMIF NFE2L2 NR1I2 NT5C NTNG1 NTNG2 NTRK2 OPN1MW OPN1MW2 P2RX7 PAFAH1B1 PANX1 PDGFRB PIGO PIK3CA PIK3CB PIK3CD PIK3CG PIN1 PLCB1 POLG POMC PPARG PPP3CA PROS1
PTPN4 QARS1 RALBP1 RBFOX1 RELA REST RHEB RND2 ROM1 RPS6 SACM1L SCN1A SCN2A SCN8A SGK1 SLA SLC12A2 SLC12A3 SLC12A5 SLC25A4 SLC25A6 SLC2A1 SLC6A8 SMUG1 STRADA
SV2A SYNJ1 SYT1 TBC1D24 TBC1D9 TDP2 TGFB1 TIMM8A TIMP4 TLR7 TNF TREM2 TRIM27 TRIO TSC2 TYR UBA5 VIP WAS WNK1 ZDHHC3
